lobar bronchus development
Homo sapiens, Harmonizome dataset GO Biological Process Annotations 2025

The biological process whose specific outcome is the progression of a lobar bronchus from an initial condition to its mature state. This process begins with the formation of the lobar bronchus and ends with the mature structure. The lobar bronchus is the major airway within the respiratory tree that starts by division of the principal bronchi on both sides and ends at the point of its own subdivision into tertiary or segmental bronchi. (Gene Ontology, GO_0060482)

Link: http://amigo.geneontology.org/amigo/term/GO:0060482
Set type: biological process
Association: gene-biological process associations from curated gene annotations
Measurement: association by literature curation

Genes (1):
WNT7B
